SPRYD3 (Homo sapiens): relations recorded in MSigDB transcription factor motif sets

SPRYD3 has its expression controlled by POU1F1; RUNX1; SP1.